PICROTOXININ
Homo sapiens, Probes & Drugs

Targets (8):
- GLRA1 (glycine receptor alpha 1): blocker
- GLRA2 (glycine receptor alpha 2): blocker; cellular pActivity 5.62
- GLRA3 (glycine receptor alpha 3): blocker
- GLRB (glycine receptor beta): blocker
- HTR3A (5-hydroxytryptamine receptor 3A): blocker; biochemical pActivity 4.2
- HTR3B (5-hydroxytryptamine receptor 3B): blocker; biochemical pActivity 4.2
- TAS2R14 (taste 2 receptor member 14): agonist; biochemical pActivity 4.74
- TAS2R46 (taste 2 receptor member 46): agonist; biochemical pActivity 4.15
